Organism: Homo sapiens
Source: DISEASES (Jensen lab), knowledge channel; confidence from 1 to 5

Genes annotated directly (6):
- KRT1 (keratin 1): confidence 3, AmyCo | confidence 4, AmyCo
- KRT5 (keratin 5): confidence 3, AmyCo | confidence 4, AmyCo
- ACTB (actin beta): confidence 2, AmyCo
- LGALS7 (galectin 7): confidence 2, AmyCo
- ACTG1 (actin gamma 1): confidence 2, AmyCo
- KRT14 (keratin 14): confidence 3, AmyCo | confidence 4, AmyCo

Genes annotated directly: confidence 4, UniProtKB-KW (263):
AFDN, AFF1, AFF4, AGAP2, AGR2, AKAP13, AKIP1, AKT2, AMBRA1, APC, ARHGAP26, ARHGEF12, ARHGEF5, ASPSCR1, AURKA, AXIN1, AXL, BANP, BAX, BCAS3, BCAS4, BCL10, BCL2, BCL3, BCL6,
BCL9, BMI1, BRCC3, BRD7, BRMS1, BTG1, BUB1B, C10orf90, CARS1, CAVIN3, CBL, CCAR2, CCDC6, CCN4, CCNL1, CDKN1B, CDT1, CEACAM5, CEACAM6, CHD5, CMC4, CREB3L2, CRK, CSF1R, CSNK2A3,
CTCF, CYLD, DAB2, DAB2IP, DCC, DCUN1D1, DDIT3, DDX6, DEK, DNAJC27, DOCK4, ECT2, ELF4, ELL, ENTPD5, EPS15, ETS1, ETS2, ETV6, EVI2A, EVI2B, FAM3C, FCGR2B, FER, FES,
FGF3, FGF4, FGF5, FGF6, FGR, FOS, FOXO1, FOXO3, FOXO4, FRAT1, FRK, FSTL3, FYN, FYRD1, GAS7, GFI1B, GLI1, GMPS, GPS2, GSDME, HCK, HIC1, HIF3A, HLF, HMGA2,
HOPX, HOXA9, IL2, ING1, ING4, JAZF1, JUN, KAT6A, KCTD11, KCTD21, KCTD6, KDSR, KIF20B, LCK, LETMD1, LGR6, LHX4, LIMD1, LIN9, LMO2, LYL1, LYN, MAFB, MAS1, MCC,
MCF2, MCF2L, MECOM, MERTK, MFHAS1, MLH1, MLLT1, MLLT10, MLLT11, MLLT3, MLLT6, MOS, MRTFA, MSH2, MTCP1, MYB, MYC, NCKIPSD, NCOA1, NCOA4, NDRG2, NET1, NEURL1, NF2, NFKB2,
NKX3-1, NPRL2, NR4A3, NSD1, NSD2, NSD3, NTRK1, NUP214, OLIG2, PAF1, PARK7, PATZ1, PAX3, PAX5, PAX7, PBX1, PCM1, PDCD4, PDGFD, PDGFRB, PHB1, PICALM, PIM1, PIM2, PIM3,
PLAG1, PNN, POU2AF1, PRC1, PRCC, PRKCA, PRKCD, PRKCI, PTCH1, PTTG1, PTTG2, PYCARD, RAB8A, RARB, RASSF5, RBM15, RBMX, RECK, REL, RHOA, RNF213, RRAS2, RUFY3, SACK1A, SACK1B,
SACK1D, SALL4, SEC31A, SET, SETD2, SH3GL1, SIRT4, SIRT6, SKI, SPECC1, SPI1, SRC, SS18, SSX1, SSX2, SSX2B, STIL, STYK1, SUFU, SUZ12, TAF15, TAL1, TAL2, TBC1D3, TCF3,
TCHP, TCL1A, TCL1B, TCTA, TFE3, TFG, TFPT, TLX1, TNFRSF17, TOP1, TP73, TPM3, TPR, TRIM24, TRIM27, TRIM37, TSC2, TXNIP, URI1, USP4, USP6, VAV1, VHL, WDR11, WNT1,
WNT3, WWOX, WWTR1, XAF1, XBP1, YAP1, YES1, ZBTB7C, ZFYVE19, ZMYND11, ZMYND8, ZNF320, ZNF521

Genes annotated directly: confidence 5, MedlinePlus (145):
- REST (RE1 silencing transcription factor)
- AADAC (arylacetamide deacetylase)
- BARD1 (BRCA1 associated RING domain 1)
- TOX3 (TOX high mobility group box family member 3)
- RNASEL (ribonuclease L)
- DLEC1 (DLEC1 cilia and flagella associated protein)
- OPCML (opioid binding protein/cell adhesion molecule like)
- XRCC3 (X-ray repair cross complementing 3)
- CTNNA1 (catenin alpha 1)
- EP300 (EP300 lysine acetyltransferase)
- BRIP1 (BRCA1 interacting DNA helicase 1)
- IDH2 (isocitrate dehydrogenase (NADP(+)) 2)
- LAMA2 (laminin subunit alpha 2)
- RAD50 (RAD50 double strand break repair protein)
- MRE11 (MRE11 double strand break repair nuclease)
- DGCR8 (DGCR8 microprocessor complex subunit)
- MAP2K1 (mitogen-activated protein kinase kinase 1)
- MITF (melanocyte inducing transcription factor)
- PIGU (phosphatidylinositol glycan anchor biosynthesis class U)
- PLXNB1 (plexin B1)
- ETV4 (ETS variant transcription factor 4)
- STAT5B (signal transducer and activator of transcription 5B)
- PWWP3A (PWWP domain containing 3A, DNA repair factor)
- DROSHA (drosha ribonuclease III)
- EHBP1 (EH domain binding protein 1)
- SRD5A2 (steroid 5 alpha-reductase 2)
- AR (androgen receptor)
- MX2 (MX dynamin like GTPase 2)
- THPO (thrombopoietin)
- TYR (tyrosinase)
- KMT2B (lysine methyltransferase 2B)
- MC1R (melanocortin 1 receptor)
- PTPN3 (protein tyrosine phosphatase non-receptor type 3)
- PCNT (pericentrin)
- CTNNB1 (catenin beta 1)
- ROBO2 (roundabout guidance receptor 2)
- SMARCA4 (SWI/SNF related BAF chromatin remodeling complex subunit ATPase 4)
- KDM6A (lysine demethylase 6A)
- KIF1B (kinesin family member 1B)
- KITLG (KIT ligand)
- FCRL4 (Fc receptor like 4)
- LRP2 (LDL receptor related protein 2)
- SMAD4 (SMAD family member 4)
- NOTCH1 (notch receptor 1)
- KMT2D (lysine methyltransferase 2D)
- RNF43 (ring finger protein 43)
- MED12 (mediator complex subunit 12)
- IRF4 (interferon regulatory factor 4)
- RAC1 (Rac family small GTPase 1)
- CDK4 (cyclin dependent kinase 4)
- ASIP (agouti signaling protein)
- RHOB (ras homolog family member B)
- ARID1A (AT-rich interaction domain 1A)
- MYD88 (MYD88 innate immune signal transduction adaptor)
- PPP2R1B (protein phosphatase 2 scaffold subunit Abeta)
- ZFHX3 (zinc finger homeobox 3)
- ITGA6 (integrin subunit alpha 6)
- TBXT (T-box transcription factor T)
- RAD51C (RAD51 paralog C)
- KMT2C (lysine methyltransferase 2C)
- RAD51 (RAD51 recombinase)
- CTLA4 (cytotoxic T-lymphocyte associated protein 4)
- BAP1 (BRCA1 associated deubiquitinase 1)
- CD82 (CD82 molecule)
- SPTAN1 (spectrin alpha, non-erythrocytic 1)
- WRN (WRN RecQ like helicase)
- POU6F2 (POU class 6 homeobox 2)
- PCDHA13 (protocadherin alpha 13)
- SDHA (succinate dehydrogenase complex flavoprotein subunit A)
- CDH1 (cadherin 1)
- AANAT (aralkylamine N-acetyltransferase)
- NUMA1 (nuclear mitotic apparatus protein 1)
- HOXB13 (homeobox B13)
- LSP1 (lymphocyte specific protein 1)
- CCNE1 (cyclin E1)
- IGF2 (insulin like growth factor 2)
- NDC80 (NDC80 kinetochore complex component)
- OCA2 (OCA2 melanosomal transmembrane protein)
- CDKN1A (cyclin dependent kinase inhibitor 1A)
- STAT3 (signal transducer and activator of transcription 3)
- PEG3 (paternally expressed 3)
- STIM1 (stromal interaction molecule 1)
- RADIL (Rap associating with DIL domain)
- FGFR4 (fibroblast growth factor receptor 4)
- HERC2 (HECT and RLD domain containing E3 ubiquitin protein ligase 2)
- MAD1L1 (mitotic arrest deficient 1 like 1)
- KLF6 (KLF transcription factor 6)
- SDHC (succinate dehydrogenase complex subunit C)
- COL1A1 (collagen type I alpha 1 chain)
- AAMP (angio associated migratory cell protein)
- TYRP1 (tyrosinase related protein 1)
- ABCB7 (ATP binding cassette subfamily B member 7)
- MSR1 (macrophage scavenger receptor 1)
- PRKN (parkin RBR E3 ubiquitin protein ligase)
- CALR (calreticulin)
- CDK10 (cyclin dependent kinase 10)
- IDH1 (isocitrate dehydrogenase (NADP(+)) 1)
- SDHB (succinate dehydrogenase complex iron sulfur subunit B)
- LIG4 (DNA ligase 4)
- CASP8 (caspase 8)
- GNMT (glycine N-methyltransferase)
- MYH7B (myosin heavy chain 7B)
- STK11 (serine/threonine kinase 11)
- PHOX2B (paired like homeobox 2B)
- CXCR4 (C-X-C motif chemokine receptor 4)
- FAT1 (FAT atypical cadherin 1)
- EZH2 (enhancer of zeste 2 polycomb repressive complex 2 subunit)
- CDK6 (cyclin dependent kinase 6)
- H19 (H19 imprinted maternally expressed transcript)
- SDHD (succinate dehydrogenase complex subunit D)
- ERBB3 (erb-b2 receptor tyrosine kinase 3)
- DDR2 (discoidin domain receptor tyrosine kinase 2)
- FGFR3 (fibroblast growth factor receptor 3)
- EGF (epidermal growth factor)
- RIT1 (Ras like without CAAX 1)
- TERT (telomerase reverse transcriptase)
- HNF1B (HNF1 homeobox B)
- PLA2G6 (phospholipase A2 group VI)
- SLC2A4 (solute carrier family 2 member 4)
- AARS1 (alanyl-tRNA synthetase 1)
- FEV (FEV transcription factor, ETS family member)
- ATM (ATM serine/threonine kinase)
- RB1 (RB transcriptional corepressor 1)
- MSMB (microseminoprotein beta)
- KEAP1 (kelch like ECH associated protein 1)
- AMER1 (APC membrane recruitment protein 1)
- STAG2 (STAG2 cohesin complex component)
- NBN (nibrin)
- TGFBR1 (transforming growth factor beta receptor 1)
- ABCA3 (ATP binding cassette subfamily A member 3)
- RAD51D (RAD51 paralog D)
- MAP3K1 (mitogen-activated protein kinase kinase kinase 1)
- ORAI1 (ORAI calcium release-activated calcium modulator 1)
- FIP1L1 (factor interacting with PAPOLA and CPSF1)
- MPL (MPL proto-oncogene, thrombopoietin receptor)
- XRCC2 (X-ray repair cross complementing 2)
- TPCN2 (two pore segment channel 2)
- ELF3 (E74 like ETS transcription factor 3)
- POT1 (protection of telomeres 1)
- CYP19A1 (cytochrome P450 family 19 subfamily A member 1)
- MTAP (methylthioadenosine phosphorylase)
- SLC45A2 (solute carrier family 45 member 2)
- ERBB2 (erb-b2 receptor tyrosine kinase 2)
- NRG1 (neuregulin 1)
- CREBBP (CREB binding lysine acetyltransferase)

Genes annotated directly: confidence 5, MedlinePlus | confidence 4, UniProtKB-KW (61):
CDKN2A, BRCA1, ALK, LMO1, PTEN, NRAS, ARAF, KMT2A, ETV1, FLI1, CCND1, IRF1, SMARCB1, PBRM1, WT1, RASSF1, ELAC2, EWSR1, ZBTB16, BRCA2, MAP3K8, HRAS, NF1, BCR, FLT3,
MAF, EPHB2, PIK3CA, GNAS, MET, AKT1, RUNX1T1, FUS, ROS1, MYH11, MXI1, TSC1, PDGFB, ABL1, PALB2, PDGFRA, ERG, CDC73, RET, TP53, KRAS, FGFR2, EGFR, MYCN, RAF1,
CHEK2, TET2, JAK2, NPM1, MDM2, CBFB, RUNX1, KIT, BRAF, PML, RARA

Genes annotated directly: confidence 4, AmyCo (8):
SAA1 APCS CHGB CALCA APOE APOA4 SAA2 CALCB

Term: ICD10:C80
